microRNA set: regulation of synapse organization (GO:0050807)
Species: Rattus norvegicus
Database: miEAA, GO Annotations indirect mature

microRNAs (1):
- rno-miR-132-3p
